Organism: Arabidopsis thaliana
Source: Gene Ontology annotations
Aspect: biological process
Evidence codes: IBA biological aspect of ancestor; IEP expression pattern; IGI genetic interaction; IMP mutant phenotype

Genes annotated directly (21):
- WRKY70 (WRKY DNA-binding protein 70): acts upstream of or within, IGI with WRKY54 PMID:22268143
- AT5G02760 (Protein phosphatase 2C family protein): acts upstream of or within, IMP PMID:26304848
- GLK2 (GOLDEN2-like 2): involved in, IMP PMID:23459204
- EDR2 (ENHANCED DISEASE RESISTANCE 2): involved in, IMP PMID:16212604
- CPR5 (CPR5 protein): involved in, IMP PMID:12366800
- GPRI1 (GBF's pro-rich region-interacting factor 1): involved in, IMP PMID:23459204
- FHY3 (far-red elongated hypocotyls 3): acts upstream of or within, IMP PMID:32152188
- TCP9 (TCP family transcription factor): acts upstream of or within, IGI with TCP20 PMID:22718775
- AT5G62620 (Galactosyltransferase family protein): acts upstream of or within, IMP PMID:26690932
- NAC042 (NAC domain containing protein 42): acts upstream of or within, IMP PMID:22345491
- AT5G22070 (Core-2/I-branching beta-1,6-N-acetylglucosaminyltransferase family protein): acts upstream of or within, IMP PMID:32499801
- TCP20 (TEOSINTE BRANCHED 1, cycloidea, PCF (TCP)-domain family protein 20): acts upstream of or within, IGI with TCP9 PMID:22718775
- OASA1 (O-acetylserine (thiol) lyase (OAS-TL) isoform A1): involved in, IMP PMID:12366800
- MMP (matrix metalloproteinase): involved in, IMP PMID:11726650
- PKDM7D (Transcription factor jumonji (jmj) family protein / zinc finger (C5HC2 type) family protein): acts upstream of or within negative effect, IMP PMID:30712008
- APG7 (ThiF family protein): involved in, IMP PMID:12070171
- FAR1: acts upstream of or within, IMP PMID:32152188
- PP2-A13 (phloem protein 2-A13): acts upstream of or within, IMP PMID:34407427 | involved in, IBA
- WRKY54 (WRKY DNA-binding protein 54): acts upstream of or within, IGI with WRKY70 PMID:22268143
- AT3G02480 (Late embryogenesis abundant protein (LEA) family protein): acts upstream of or within, IMP PMID:27095403
- ATB' GAMMA (Protein phosphatase 2A regulatory B subunit family protein): acts upstream of or within, IEP PMID:31659127; IMP PMID:31659127

Shown not to apply (3):
- AT1G63490 (transcription factor jumonji (jmjC) domain-containing protein): acts upstream of or within negative effect, IMP PMID:30712008
- JMJ14 (JUMONJI 14): acts upstream of or within negative effect, IMP PMID:30712008
- JMJ18 (Transcription factor jumonji (jmj) family protein / zinc finger (C5HC2 type) family protein): acts upstream of or within negative effect, IMP PMID:30712008

GO term: negative regulation of leaf senescence
Any process that stops, prevents or reduces the frequency, rate or extent of leaf senescence.
Identifier: GO:1900056
Parent terms: is a negative regulation of developmental process; is a regulation of leaf senescence
Regulates: negatively regulates leaf senescence
